Organism: Homo sapiens
Source: Gene Ontology annotations
Aspect: biological process
Evidence codes: IMP mutant phenotype

Genes annotated directly (2):
- LIMA1 (LIM domain and actin binding 1): involved in, IMP PMID:33999101
- RAB40B (RAB40B, member RAS oncogene family): involved in, IMP PMID:33999101

Further genes annotated to more specific terms (49):
MIR214 CORO1B CORO1C ABI3 PLCE1 PIK3CA TWF2 WASF2 CDC42 SRC MSTN PLXNB3 WNT1 SLIT2 BRK1 CARMIL1 RAC2 FER RREB1 PIK3R1 HRG TWF1 VIL1 ARHGEF7 CD44
DMTN AKIRIN1 CYFIP1 ENPP2 ACTR3 CARMIL2 MIR196A1 CFL1 PDPN AUTS2 RAC1 NCKAP1 ABI2 ARPIN KANK1 FSCN1 ACTR2 HSP90AA1 EPHA2 ARPC2 WAS AVIL OCLN CLRN1

GO term: regulation of lamellipodium organization
Any process that modulates the frequency, rate or extent of lamellipodium organization.
Identifier: GO:1902743
Parent terms: is a regulation of plasma membrane bounded cell projection organization
Regulates: regulates lamellipodium organization
Child terms with annotated genes: regulation of lamellipodium assembly (37); negative regulation of lamellipodium organization (9); positive regulation of lamellipodium organization (34); regulation of lamellipodium morphogenesis (11)
